Cell type: hMSC-treated B cell, Bone marrow
Species: Homo sapiens
Database: CellMarker 2.0
Papers: Human Mesenchymal Stem Cell-Treated Regulatory CD23 + CD43 + B Cells Alleviate Intestinal Inflammation. Theranostics 2019 (PMID 31367246)
Tissue: Bone marrow
Condition: normal

Marker genes (10):
- CD27 (CD27 molecule): experiment (PMID 31367246)
- CD40LG (CD40 ligand): experiment (PMID 31367246)
- CD38 (CD38 molecule): experiment (PMID 31367246)
- CD5 (CD5 molecule): experiment (PMID 31367246)
- CD24 (CD24 molecule): experiment (PMID 31367246)
- SPN (sialophorin): reported as CD43; experiment (PMID 31367246)
- CD1D (CD1d molecule): experiment (PMID 31367246)
- CR2 (complement C3d receptor 2): reported as CD21; experiment (PMID 31367246)
- CD40 (CD40 molecule): experiment (PMID 31367246)
- FCER2 (Fc epsilon receptor II): reported as CD23; experiment (PMID 31367246)
